Organism: Homo sapiens
Source: Gene Ontology annotations
Aspect: biological process
Evidence codes: TAS traceable author statement

Genes annotated directly (2):
- DVL1 (dishevelled segment polarity protein 1): involved in, TAS (part of synapse assembly) PMID:24449494
- WNT7A (Wnt family member 7A): involved in, TAS (part of synapse assembly) PMID:24449494

GO term: positive regulation of protein localization to presynapse
Any process that activates or increases the frequency, rate or extent of protein localization to presynapse.
Identifier: GO:1905386
Synonyms: positive regulation of protein localisation in presynapse; positive regulation of protein localisation to presynapse; positive regulation of protein localization in presynapse; positive regulation of recruitment of presynaptic proteins; up regulation of protein localisation in presynapse; up regulation of protein localisation to presynapse
Parent terms: is a positive regulation of protein localization to synapse; is a regulation of protein localization to presynapse
Regulates: positively regulates protein localization to presynapse
